Organism: Homo sapiens
Source: Human Phenotype Ontology gene annotations

Genes with this phenotype in their diseases (1):
- KIF15 (kinesin family member 15): 21q22.11q22.12 microdeletion syndrome (ORPHA:261323, occasional)

Phenotype: Short proximal phalanx of the 5th finger
Hypoplastic/small proximal phalanx of the fifth finger.
Identifier: HP:0009226
Synonyms: Hypoplastic/small proximal phalanx of the 5th finger; Short innermost little finger bone; Short innermost pinkie finger bone; Short innermost pinky finger bone; Short proximal phalanx of the fifth finger
Parent terms: is a Aplasia/Hypoplasia of the proximal phalanx of the 5th finger; is a Short 5th finger; is a Short proximal phalanx of finger
